Phenotype: increased mean platelet volume
Species: Mus musculus
Database: Mouse Genome Informatics, Mammalian Phenotype annotations of single-gene genotypes
Description: increased average content of platelet cells over normal
Identifier: MP:0002599
Synonyms: high mean platelet volume; increased MPV
Parent terms: is a abnormal platelet volume
Child terms with annotated genes: giant platelets (4)

Genes whose perturbation gives this phenotype (182):
- Usp32: Usp32<em1(IMPC)Mhzh>/Usp32<+>
- Stard10: Stard10<tm1b(KOMP)Wtsi>/Stard10<tm1b(KOMP)Wtsi>
- Pdzd8 (PDZ domain containing 8): Pdzd8<tm1b(EUCOMM)Wtsi>/Pdzd8<+>
- Pld1: Pld1<tm3Mafr>/Pld1<tm3Mafr> PMID:20051593
- Plpp6: Plpp6<tm1.1(KOMP)Vlcg>/Plpp6<tm1.1(KOMP)Vlcg>
- Thpo: Thpo<tm1Mwm>/Thpo<tm1Mwm> PMID:8627177; Thpo<tm1.1(KOMP)Vlcg>/Thpo<tm1.1(KOMP)Vlcg>
- Cct3: Cct3<em1(IMPC)Tcp>/Cct3<+>
- Lyn: Lyn<tm1b(EUCOMM)Hmgu>/Lyn<tm1b(EUCOMM)Hmgu>
- Ampd1: Ampd1<tm1b(KOMP)Wtsi>/Ampd1<+>
- Rnf168: Rnf168<tm2b(EUCOMM)Hmgu>/Rnf168<tm2b(EUCOMM)Hmgu>
- Gba1: Gba1<em1(IMPC)H>/Gba1<+>
- Zscan10: Zscan10<Gt(285B6)1.1Cmhd>/Zscan10<Gt(285B6)1.1Cmhd> PMID:25111779
- Tcf7l2: Tcf7l2<tm1a(EUCOMM)Wtsi>/Tcf7l2<+>
- Golph3: Golph3<em1(IMPC)Tcp>/Golph3<em1(IMPC)Tcp>
- Grp: Grp<em1(IMPC)H>/Grp<em1(IMPC)H>
- Grin2b: Grin2b<tm1e.1(KOMP)Wtsi>/Grin2b<+>
- Herc1: Herc1<em3(IMPC)Wtsi>/Herc1<em3(IMPC)Wtsi>
- Chsy3: Chsy3<em2(IMPC)Mbp>/Chsy3<em2(IMPC)Mbp>
- Ahcyl1: Ahcyl1<tm1a(EUCOMM)Wtsi>/Ahcyl1<tm1a(EUCOMM)Wtsi>
- Gemin5: Gemin5<em1(IMPC)H>/Gemin5<+>
- Fndc9: Fndc9<tm1.1(KOMP)Vlcg>/Fndc9<tm1.1(KOMP)Vlcg>
- Atg4b: Atg4b<tm1b(EUCOMM)Hmgu>/Atg4b<tm1b(EUCOMM)Hmgu>
- Wac: Wac<tm2b(EUCOMM)Wtsi>/Wac<+>
- Arhgap30: Arhgap30<tm1a(EUCOMM)Wtsi>/Arhgap30<tm1a(EUCOMM)Wtsi>
- Magix: Magix<em1(IMPC)Hmgu>/Y; Magix<em1(IMPC)Hmgu>/Magix<em1(IMPC)Hmgu>
- Ncf2: Ncf2<tm1a(EUCOMM)Wtsi>/Ncf2<tm1a(EUCOMM)Wtsi>
- Slfn14: Slfn14<em1Nvm>/Slfn14<+> PMID:33496736; Slfn14<em1(IMPC)Tcp>/Slfn14<em1(IMPC)Tcp>
- Rhpn1: Rhpn1<tm1b(KOMP)Wtsi>/Rhpn1<tm1b(KOMP)Wtsi>
- Larp1: Larp1<em1(IMPC)Mbp>/Larp1<+>
- Shmt1: Shmt1<tm1b(KOMP)Wtsi>/Shmt1<tm1b(KOMP)Wtsi>
- Mpl: Mpl<tm1Mwm>/Mpl<tm1Mwm> PMID:8073287
- Pde10a: Pde10a<em1(IMPC)H>/Pde10a<em1(IMPC)H>
- Ppil6 (peptidylprolyl isomerase (cyclophilin)-like 6): Ppil6<em1(IMPC)Hmgu>/Ppil6<em1(IMPC)Hmgu>
- Wdr1: Wdr1<rede>/Wdr1<rede> PMID:17515402
- Ube2d1: Ube2d1<tm3e(EUCOMM)Wtsi>/Ube2d1<tm3e(EUCOMM)Wtsi>
- Gt(ROSA)26Sor: Gt(ROSA)26Sor<tm2(H1/tetO-RNAi:Kdm1a)Arte>/Gt(ROSA)26Sor<+> PMID:22699452
- Ptprs (protein tyrosine phosphatase receptor type S): Ptprs<tm1b(KOMP)Mbp>/Ptprs<+>
- Lpin2: Lpin2<tm1b(KOMP)Wtsi>/Lpin2<tm1b(KOMP)Wtsi>
- Snx14 (sorting nexin 14): Snx14<em1(IMPC)H>/Snx14<+>
- Pbrm1: Pbrm1<tm1b(EUCOMM)Wtsi>/Pbrm1<+>
- Eif2a: Eif2a<em1(IMPC)Mbp>/Eif2a<em1(IMPC)Mbp>
- Irs1: Irs1<em1(IMPC)H>/Irs1<+>
- Cog6: Cog6<tm1a(EUCOMM)Wtsi>/Cog6<tm1a(EUCOMM)Wtsi>
- Edem1: Edem1<em1(IMPC)Kmpc>/Edem1<em1(IMPC)Kmpc>
- Tbc1d22a: Tbc1d22a<tm1b(KOMP)Wtsi>/Tbc1d22a<tm1b(KOMP)Wtsi>
- Tuba4a: Tuba4a<m1Frla>/Tuba4a<m1Frla> PMID:30760556
- Acbd5: Acbd5<tm1b(EUCOMM)Wtsi>/Acbd5<tm1b(EUCOMM)Wtsi>
- Bcorl1: Bcorl1<em1(IMPC)Tcp>/Y; Bcorl1<em1(IMPC)Tcp>/Bcorl1<em1(IMPC)Tcp>
- Kit: Kit<Wads>/Kit<Wads> PMID:15731517; Kit<Wads>/Kit<+> PMID:15731517; Kit<tm4.1Bsm>/Kit<+> PMID:22652566
- Nsg1: Nsg1<tm1.1(KOMP)Vlcg>/Nsg1<tm1.1(KOMP)Vlcg>
- Usp15: Usp15<tm1b(EUCOMM)Wtsi>/Usp15<tm1b(EUCOMM)Wtsi>
- Man2a1: Man2a1<em1(IMPC)Hmgu>/Man2a1<em1(IMPC)Hmgu>
- Strbp (spermatid perinuclear RNA binding protein): Strbp<em1(IMPC)Hmgu>/Strbp<em1(IMPC)Hmgu>
- Tagln2: Tagln2<em1(IMPC)Tcp>/Tagln2<em1(IMPC)Tcp>
- Tpo: Tpo<em1(IMPC)H>/Tpo<+>
- Capza2: Capza2<tm1b(KOMP)Wtsi>/Capza2<+>
- Baz1a: Baz1a<tm1b(EUCOMM)Hmgu>/Baz1a<tm1b(EUCOMM)Hmgu>
- Pdlim1: Pdlim1<Gt(XC262)Byg>/Pdlim1<Gt(XC262)Byg> PMID:22955732
- Zswim1: Zswim1<tm1b(KOMP)Mbp>/Zswim1<tm1b(KOMP)Mbp>
- Peds1: Peds1<tm1a(KOMP)Wtsi>/Peds1<tm1a(KOMP)Wtsi>
- Sik3 (SIK family kinase 3): Sik3<tm1a(EUCOMM)Hmgu>/Sik3<tm1a(EUCOMM)Hmgu>
- Stim1 (stromal interaction molecule 1): Stim1<tm3Ics>/Stim1<+> PMID:30576443
- Ptp4a2: Ptp4a2<em1(IMPC)Tcp>/Ptp4a2<em1(IMPC)Tcp>
- Slc24a3: Slc24a3<em1(IMPC)Kmpc>/Slc24a3<em1(IMPC)Kmpc>
- Rnf114: Rnf114<em1(IMPC)Wtsi>/Rnf114<em1(IMPC)Wtsi>
- Sytl1: Sytl1<tm1a(KOMP)Wtsi>/Sytl1<tm1a(KOMP)Wtsi> PMID:24652767
- Zfp637: Zfp637<em1(IMPC)Wtsi>/Zfp637<em1(IMPC)Wtsi>
- Capza1: Capza1<em1(IMPC)Tcp>/Capza1<em1(IMPC)Tcp>
- Tnip1: Tnip1<tm1b(EUCOMM)Hmgu>/Tnip1<tm1b(EUCOMM)Hmgu>
- Lepr: Lepr<tm1b(EUCOMM)Wtsi>/Lepr<tm1b(EUCOMM)Wtsi>
- Trappc9 (trafficking protein particle complex 9): Trappc9<tm1a(EUCOMM)Wtsi>/Trappc9<tm1a(EUCOMM)Wtsi>
- Apbb1ip: Apbb1ip<em1(IMPC)Ccpcz>/Apbb1ip<em1(IMPC)Ccpcz>
- Camkmt: Camkmt<tm1b(EUCOMM)Wtsi>/Camkmt<tm1b(EUCOMM)Wtsi>
- Pla2g2f: Pla2g2f<em1(IMPC)Ccpcz>/Pla2g2f<em1(IMPC)Ccpcz>
- Ppia: Ppia<em1(IMPC)Mbp>/Ppia<em1(IMPC)Mbp>
- Arpc1b: Arpc1b<tm1a(EUCOMM)Wtsi>/Arpc1b<tm1a(EUCOMM)Wtsi>
- Ssc5d: Ssc5d<em1(IMPC)Wtsi>/Ssc5d<em1(IMPC)Wtsi>
- C1galt1 (core 1 synthase, glycoprotein-N-acetylgalactosamine 3-beta-galactosyltransferase, 1): C1galt1<ptl1>/C1galt1<ptl1> PMID:17062753
- Nfe2l2: Nfe2l2<em1(IMPC)Ccpcz>/Nfe2l2<em1(IMPC)Ccpcz>
- Gpsm2: Gpsm2<tm1b(EUCOMM)Wtsi>/Gpsm2<+>
- Polr3a: Polr3a<em2(IMPC)Tcp>/Polr3a<+>
- Cd300a: Cd300a<tm1b(EUCOMM)Hmgu>/Cd300a<tm1b(EUCOMM)Hmgu>
- Trex1 (three prime repair exonuclease 1): Trex1<em1(IMPC)Ccpcz>/Trex1<em1(IMPC)Ccpcz>
- Arhgap10: Arhgap10<em1(IMPC)Tcp>/Arhgap10<em1(IMPC)Tcp>
- Ctsz: Ctsz<em1(IMPC)H>/Ctsz<em1(IMPC)H>
- Fbxl19: Fbxl19<tm1b(EUCOMM)Wtsi>/Fbxl19<+>
- Trappc2l: Trappc2l<em1(IMPC)Mbp>/Trappc2l<em1(IMPC)Mbp>
- Mtmr1: Mtmr1<tm2b(KOMP)Wtsi>/Y
- Crppa: Crppa<em1(IMPC)H>/Crppa<+>
- Bin2: Bin2<em1(IMPC)Wtsi>/Bin2<em1(IMPC)Wtsi>
- Stra6l: Stra6l<tm1b(KOMP)Wtsi>/Stra6l<tm1b(KOMP)Wtsi>
- Runx1 (runt related transcription factor 1): Runx1<tm2.1Gss>/Runx1<tm2.1Gss> PMID:23823022
- Rit1: Rit1<em1(IMPC)Mbp>/Rit1<em1(IMPC)Mbp>
- Gp9: Gp9<tm1.1(KOMP)Vlcg>/Gp9<tm1.1(KOMP)Vlcg>
- Mpig6b: Mpig6b<tm1.1Arte>/Mpig6b<tm1.1Arte> PMID:23112346; Mpig6b<tm1.1(KOMP)Vlcg>/Mpig6b<tm1.1(KOMP)Vlcg>
- Snca: Snca<em1(IMPC)H>/Snca<em1(IMPC)H>
- C2cd4b: C2cd4b<em1(IMPC)Wtsi>/C2cd4b<em1(IMPC)Wtsi>
- Rab23: Rab23<tm1b(EUCOMM)Wtsi>/Rab23<+>
- Gp1bb: Gp1bb<tm1Ware>/Gp1bb<tm1Ware> PMID:15213102; Gp1bb<tm1Ware>/Gp1bb<+> PMID:15213102; Gp1bb<tm1.1(KOMP)Vlcg>/Gp1bb<tm1.1(KOMP)Vlcg>
- Tceal9: Tceal9<tm1a(KOMP)Wtsi>/Y
- Ctso: Ctso<tm2b(KOMP)Wtsi>/Ctso<tm2b(KOMP)Wtsi>
- Pdlim7: Pdlim7<em1(IMPC)Mbp>/Pdlim7<em1(IMPC)Mbp>
- Ehmt1: Ehmt1<tm1b(EUCOMM)Hmgu>/Ehmt1<+>
- Uchl1: Uchl1<tm1b(EUCOMM)Hmgu>/Uchl1<+>
- Vwf: Vwf<tm1.1Geno>/Vwf<+> PMID:27212476; Vwf<tm1.1Geno>/Vwf<tm1.1Geno> PMID:27212476
- Gtf2e2: Gtf2e2<tm1b(EUCOMM)Wtsi>/Gtf2e2<+>
- Gnl1: Gnl1<em1(IMPC)Tcp>/Gnl1<em1(IMPC)Tcp>
- Slc29a3: Slc29a3<em1(IMPC)Wtsi>/Slc29a3<em1(IMPC)Wtsi>
- Irgm1: Irgm1<em1(IMPC)Wtsi>/Irgm1<em1(IMPC)Wtsi>
- Zfpm1 (zinc finger protein, multitype 1): Zfpm1<tm1.1Geab>/Zfpm1<tm1.1Geab> PMID:19927129; Zfpm1<tm1.1Esv>/Zfpm1<tm1.1Esv> PMID:20010697
- Msi2: Msi2<em1(IMPC)Mbp>/Msi2<em1(IMPC)Mbp>
- Mir142: Mir142<tm1.1Sbel>/Mir142<tm1.1Sbel> PMID:26327117
- Rtn4: Rtn4<em1(IMPC)Hmgu>/Rtn4<em1(IMPC)Hmgu>
- Id3: Id3<em1(IMPC)Mbp>/Id3<em1(IMPC)Mbp>
- Pum2: Pum2<tm1b(KOMP)Wtsi>/Pum2<tm1b(KOMP)Wtsi>
- Emcn: Emcn<em1(IMPC)Wtsi>/Emcn<em1(IMPC)Wtsi>
- Cxcl17: Cxcl17<tm1b(EUCOMM)Wtsi>/Cxcl17<tm1b(EUCOMM)Wtsi>
- Dynlrb2: Dynlrb2<tm1a(KOMP)Wtsi>/Dynlrb2<+>
- Kdm1a: Kdm1a<tm1(NCOM)Mfgc>/Kdm1a<+>
- Prkab1: Prkab1<tm1b(KOMP)Wtsi>/Prkab1<tm1b(KOMP)Wtsi>; Prkab1<tm1b(KOMP)Wtsi>/Prkab1<tm1b(KOMP)Wtsi> PMID:27666489
- Xrcc5: Xrcc5<em1(IMPC)Ccpcz>/Xrcc5<em1(IMPC)Ccpcz>
- Arhgef3: Arhgef3<tm1(KOMP)Wtsi>/Arhgef3<tm1(KOMP)Wtsi> PMID:28542600
- Zcchc17: Zcchc17<em1(IMPC)Hmgu>/Zcchc17<em1(IMPC)Hmgu>
- Catip: Catip<tm1b(KOMP)Wtsi>/Catip<tm1b(KOMP)Wtsi>
- Nbeal2: Nbeal2<tm1a(EUCOMM)Wtsi>/Nbeal2<tm1a(EUCOMM)Wtsi> PMID:25258341
- Dnpep: Dnpep<tm1e(EUCOMM)Wtsi>/Dnpep<tm1e(EUCOMM)Wtsi>
- Mgll: Mgll<em1(IMPC)Hmgu>/Mgll<em1(IMPC)Hmgu>
- Mllt6: Mllt6<em1(IMPC)Tcp>/Mllt6<em1(IMPC)Tcp>
- Pik3c2a: Pik3c2a<Gt(OST288105)Lex>/Pik3c2a<Gt(OST288105)Lex> PMID:20974805
- Abcg5: Abcg5<trac>/Abcg5<trac> PMID:19846887
- Grm7: Grm7<em1(IMPC)H>/Grm7<em1(IMPC)H>
- Rasgrp4: Rasgrp4<tm2a(KOMP)Wtsi>/Rasgrp4<tm2a(KOMP)Wtsi>
- Rnaseh2a: Rnaseh2a<em1(IMPC)Tcp>/Rnaseh2a<+>
- Cyba: Cyba<tm1a(EUCOMM)Wtsi>/Cyba<tm1a(EUCOMM)Wtsi>
- Phf20l1 (PHD finger protein 20-like 1): Phf20l1<em1(IMPC)Tcp>/Phf20l1<em1(IMPC)Tcp>
- Nhp2: Nhp2<tm1a(KOMP)Wtsi>/Nhp2<+>
- Rabggta: Rabggta<gm>/Rabggta<gm> PMID:8490171
- Abcg8 (ATP binding cassette subfamily G member 8): Abcg8<tm1b(KOMP)Wtsi>/Abcg8<tm1b(KOMP)Wtsi>
- Jak2: Jak2<tm1.1Jlvl>/Jak2<tm1.1Jlvl> PMID:20472827
- Oprl1: Oprl1<em1(IMPC)Mbp>/Oprl1<em1(IMPC)Mbp>
- Ampd2: Ampd2<tm1b(EUCOMM)Hmgu>/Ampd2<+>
- Mfsd1: Mfsd1<em1(IMPC)Tcp>/Mfsd1<em1(IMPC)Tcp>
- Mettl23: Mettl23<em1(IMPC)Hmgu>/Mettl23<em1(IMPC)Hmgu>
- Trappc10: Trappc10<tm1b(KOMP)Wtsi>/Trappc10<tm1b(KOMP)Wtsi>
- Gpr17: Gpr17<tm1b(KOMP)Mbp>/Gpr17<tm1b(KOMP)Mbp>
- Cisd1: Cisd1<em1(IMPC)Hmgu>/Cisd1<em1(IMPC)Hmgu>
- Cavin3: Cavin3<tm1.1(KOMP)Vlcg>/Cavin3<tm1.1(KOMP)Vlcg>
- Pes1: Pes1<tm1b(EUCOMM)Wtsi>/Pes1<+>
- Rasa3: Rasa3<hlb381>/Rasa3<hlb381> PMID:25705885; Rasa3<scat>/Rasa3<scat> PMID:33370780
- Tnks: Tnks<em1(IMPC)Hmgu>/Tnks<em1(IMPC)Hmgu>
- Klf7: Klf7<tm1b(EUCOMM)Hmgu>/Klf7<+>
- Tomt: Tomt<em1(IMPC)Tcp>/Tomt<em1(IMPC)Tcp>
- Sgms1: Sgms1<tm1a(EUCOMM)Wtsi>/Sgms1<tm1a(EUCOMM)Wtsi>
- Fbxl20: Fbxl20<tm1b(KOMP)Wtsi>/Fbxl20<+>
- Limd1: Limd1<em1(IMPC)H>/Limd1<em1(IMPC)H>
- Gata1: Gata1<tm2Sho>/Y PMID:9233806; Gata1<tm2.1Sho>/Y PMID:9233806
- Defb14: Defb14<tm1b(KOMP)Wtsi>/Defb14<tm1b(KOMP)Wtsi>
- Nudt19: Nudt19<tm1.1(KOMP)Vlcg>/Nudt19<tm1.1(KOMP)Vlcg>
- Ceacam5: Ceacam5<em1(IMPC)Wtsi>/Ceacam5<em1(IMPC)Wtsi>
- Ly6g6d: Ly6g6d<tm1b(EUCOMM)Hmgu>/Ly6g6d<tm1b(EUCOMM)Hmgu>
- Abi3bp: Abi3bp<tm1e.1(KOMP)Mbp>/Abi3bp<tm1e.1(KOMP)Mbp>
- Foxp3: Foxp3<sf>/Y PMID:19661482
- Edc3: Edc3<em1(IMPC)Tcp>/Edc3<em1(IMPC)Tcp>
- Mtmr2: Mtmr2<em1(IMPC)Hmgu>/Mtmr2<em1(IMPC)Hmgu>
- Parp12: Parp12<tm1.1(KOMP)Vlcg>/Parp12<tm1.1(KOMP)Vlcg>
- Fer: Fer<em1(IMPC)Tcp>/Fer<+>
- Alkbh8: Alkbh8<tm1b(EUCOMM)Hmgu>/Alkbh8<tm1b(EUCOMM)Hmgu>
- Hipk3 (homeodomain interacting protein kinase 3): Hipk3<tm1b(EUCOMM)Hmgu>/Hipk3<tm1b(EUCOMM)Hmgu>
- Hbs1l: Hbs1l<tm1a(KOMP)Wtsi>/Hbs1l<tm1a(KOMP)Wtsi>
- Zdhhc5: Zdhhc5<tm1e.1(EUCOMM)Hmgu>/Zdhhc5<tm1e.1(EUCOMM)Hmgu>
- Larp4b: Larp4b<em1(IMPC)Wtsi>/Larp4b<em1(IMPC)Wtsi>
- Elovl5: Elovl5<em1(IMPC)Tcp>/Elovl5<em1(IMPC)Tcp>
- 4930404H24Rik (RIKEN cDNA 4930404H24 gene): 4930404H24Rik<tm1a(KOMP)Wtsi>/4930404H24Rik<tm1a(KOMP)Wtsi>
- Acmsd: Acmsd<tm1b(EUCOMM)Hmgu>/Acmsd<tm1b(EUCOMM)Hmgu>
- Fbn1: Fbn1<em1(IMPC)H>/Fbn1<+>
- Chrac1: Chrac1<tm1.1(KOMP)Vlcg>/Chrac1<tm1.1(KOMP)Vlcg>
- Polb: Polb<tm1a(KOMP)Wtsi>/Polb<+>
- Faah: Faah<em1(IMPC)H>/Faah<em1(IMPC)H>
- St3gal4: St3gal4<tm1.1Jxm>/St3gal4<tm1.1Jxm> PMID:22700726
- Grn: Grn<em1(IMPC)H>/Grn<em1(IMPC)H>
- Mpz: Mpz<em1(IMPC)Tcp>/Mpz<em1(IMPC)Tcp>
- Hnrnph1: Hnrnph1<tm1b(KOMP)Wtsi>/Hnrnph1<+>

Further genes annotated to more specific terms (2):
Gp1ba, Samd9l
